Relations of Homo sapiens SOCS3 in MSigDB transcription factor motif sets, through Pathway Commons

SOCS3 has its expression controlled by MAX; MYC; TCF3.